Set: Proctitis
Species: Homo sapiens
Database: Harmonizome dataset DisGeNET Gene-Disease Associations
Description: Proctitis is an inflammation of the rectum. (Experimental Factor Ontology, EFO_0005628)
Link: https://www.disgenet.org/browser/0/1/0/C0033246
Set type: disease
Association: gene-disease associations curated from genetic association studies
Measurement: genetic association by data aggregation from genome-wide association and other genetic association studies

Genes (18):
ABCB1, ANG, TBC1D9, HEY2, APC, FGF1, YBX1, HLA-DRB1, CALCR, SLC6A8, CALR, ATM, MTHFR, RBM45, PTPN22, TLR6, ALB, VEGFA
